Organism: Bos taurus
Source: Gene Ontology annotations
Aspect: biological process
Evidence codes: IEA electronic annotation

Genes annotated directly (3):
- KCNH2 (potassium voltage-gated channel subfamily H member 2): involved in, IEA
- KCNQ1 (potassium voltage-gated channel subfamily Q member 1): involved in, IEA
- SCN2B (sodium voltage-gated channel beta subunit 2): involved in, IEA

GO term: membrane repolarization during ventricular cardiac muscle cell action potential
The process in which ions are transported across a membrane such that the ventricular cardiomyocyte membrane potential changes in the direction from the positive membrane potential at the peak of the action potential towards the negative resting potential.
Identifier: GO:0098915
Parent terms: is a membrane repolarization during cardiac muscle cell action potential; is a ventricular cardiac muscle cell membrane repolarization; part of ventricular cardiac muscle cell action potential
